# collagen type XVIII trimer

Organism: Homo sapiens
Source: Gene Ontology annotations
Aspect: cellular component
Evidence codes: IEA electronic annotation; TAS traceable author statement

A collagen homotrimer of alpha1(XVIII) chains.

Genes annotated directly (1):
- COL18A1 (collagen type XVIII alpha 1 chain): part of, TAS PMID:21421911; IEA

Identifier: GO:0030938
Parent terms: is a multiplexin collagen trimer
